PAK5 (p21 (RAC1) activated kinase 5)
Homo sapiens, KEA3, The Kinase Library library

Content: substrates predicted from peptide-array kinase motifs

Predicted substrates (799):
ABLIM3, ACTL8, ADD1, ADGRG2, ADGRG7, ADRB2, AEBP2, AGAP2, AKAP13, AKAP17A, AKNA, ALDH18A1, ALKBH5, ALPK3, ALS2, AMPD2, ANK3, ANKRD33B, ANKRD34B, ANO1, APOBEC3B, ARAP1, AREL1, ARFGEF2, ARHGAP11A,
ARHGAP17, ARHGAP20, ARHGAP21, ARHGAP23, ARHGAP30, ARHGAP9, ARHGEF17, ARHGEF18, ARHGEF2, ARHGEF26, ARHGEF7, ARID1A, ARID1B, ARID3A, ARID4A, ARID4B, ARK2N, ARPC2, ARSB, ASH1L, ASPHD1, ASXL2, ATAD2, ATF3, ATF7,
ATF7-NPFF, ATOSB, ATP1A1, ATP2B1, ATR, ATRX, ATXN1, AURKA, AURKB, AURKC, BAG6, BAHD1, BAIAP2, BAIAP2L2, BCAR3, BCL2L11, BCR, BDP1, BICDL2, BIN2, BLTP1, BLVRA, BOD1L1, BOK, BORCS6,
BRPF1, BRWD1, BRWD3, CAAP1, CACNA1C, CAD, CALD1, CAMK2A, CAMK2D, CAMK2G, CAMSAP2, CAPN1, CAPN15, CAPN2, CARMIL2, CASKIN1, CASKIN2, CASP9, CBARP, CBFA2T3, CBX3, CCDC120, CCDC88A, CCDC88B, CCDC88C,
CCM2L, CCNY, CCNYL1, CCR7, CDC25A, CDC25B, CDC42BPA, CDC42EP4, CDCA2, CDCA7, CDCA8, CDK12, CDK13, CDK14, CDK16, CDK17, CDK18, CDR2L, CEP128, CEP170, CEP295, CFTR, CGNL1, CHCHD3, CHD7,
CHERP, CHKB, CHMP4C, CLASP1, CLDN23, CLK3, CNOT12, CPAP, CPSF1, CRACD, CREBZF, CRYBG3, CTDSPL2, CTNNB1, CTNND2, CUX1, CWC22, CXCR5, DAP3, DAPK3, DDA1, DDX23, DENND1A, DENND4A, DENND4C,
DENND5B, DENND6A, DEPDC1B, DEPDC5, DEPTOR, DGKZ, DHX38, DLC1, DLG5, DMXL1, DMXL2, DNPEP, DNTTIP1, DOCK1, DOCK2, DOCK5, DOCK7, DOT1L, DPP8, DRD2, DRD3, DSN1, DSP, DUOX1, DUSP11,
DUSP16, EDC3, EDC4, EFR3B, EI24, EIF2AK2, EIF4ENIF1, EIF4G1, EPB41, EPB41L2, EPN2, EPS8L2, ERCC6, ERRFI1, ESR1, ESR2, ETV1, ETV5, EVI2B, EXOC3L4, FAM110A, FAM131B, FAM47A, FAM53C, FBL,
FCHSD2, FEZ2, FHOD3, FMNL2, FMNL3, FNIP1, FOSL2, FRA10AC1, FRMD4B, FRMD6, FRMPD3, FRS2, FRY, GAB3, GABRB3, GANAB, GAS7, GATA3, GFAP, GIT2, GJD2, GLCCI1, GLI1, GLI3, GOLGA3,
GOLGB1, GON4L, GPATCH8, GPHN, GPR15, GPR161, GPR174, GRHL1, GRID2IP, GRIN1, GRIP2, GRK7, GRN, GTF3C1, GTF3C2, GUCA1B, GYS1, HBP1, HDAC1, HDAC6, HDAC8, HEATR3, HEG1, HELLS, HEPH,
HERC1, HEXIM2, HIVEP1, HJURP, HPS5, HSD17B11, HSPB6, HSPB8, HTT, HUWE1, IER2, IFRD1, IL1A, ILDR1, IMMT, IMPDH2, INCENP, INF2, INTS3, IRAG1, IRF2BP2, IRF2BPL, IRS1, ITGB1BP1, ITPRID2,
JMJD6, KAT5, KATNA1, KATNIP, KCNAB1, KCNAB2, KCNH2, KCNJ13, KCNJ16, KCNJ2, KCNK2, KCNK3, KCNK9, KCNN2, KCTD15, KDM3B, KDM4A, KDM5A, KIAA1217, KIAA1671, KIF11, KIF13A, KIF13B, KIF14, KIF1C,
KIF23, KIF2A, KIF2C, KIF4A, KIF7, KIT, KLC2, KLC3, KLF16, KLHL3, KMT2A, KMT2B, KMT2C, KNL1, KRTCAP3, KSR1, KSR2, LAMTOR4, LARP1, LARP4, LEMD2, LIMCH1, LIMK1, LIMK2, LIN9,
LINS1, LLGL2, LMO7, LRCH2, LRP1, LRRC28, LRRC47, LRRFIP1, LRRFIP2, LTBP2, LTF, LURAP1, LYAR, MACF1, MAP1B, MAP1LC3A, MAP2, MAP3K2, MAP3K7, MAP4, MAP4K1, MAP4K2, MAP4K3, MAP7, MAP7D1,
MAP7D3, MAP9, MAPKAP1, MARK1, MARK3, MARK4, MAST1, MAST2, MAST3, MBD4, MCM5, MCM9, MCTP2, MCUB, MDC1, MDH1, MED14, MEPCE, MEX3C, MEX3D, MICALL1, MIDEAS, MIIP, MISP3, MITF,
MKI67, MLPH, MLXIPL, MORC2, MORC3, MPIG6B, MRPL34, MS4A1, MSANTD4, MSH6, MTMR10, MTMR14, MUC16, MVD, MYBBP1A, MYBL1, MYBPC3, MYCT1, MYD88, MYH15, MYO10, MYO1C, MYO1D, MYO1E, MYO1F,
MYO3A, MYO5A, MYO7B, MYOM2, NAV1, NCAPD3, NCAPH, NCF1, NDC80, NDEL1, NELFA, NELFE, NEO1, NES, NET1, NFATC2, NFATC4, NFIX, NGEF, NHS, NHSL3, NIBAN1, NIFK, NOL8, NOLC1,
NOX5, NOXA1, NSD2, NSD3, NUMA1, NUP133, NUP93, NUSAP1, OBSCN, OFD1, OSBPL3, OSBPL5, OXR1, P2RY2, P3H3, PABIR1, PABIR2, PAK2, PAK4, PAK5, PAK6, PALB2, PALM3, PANK2, PAPOLG,
PARD6G, PARP10, PARP8, PAWR, PBRM1, PCDH7, PCF11, PCLO, PCNT, PDE1C, PDE3A, PDE3B, PDE4D, PDE7B, PELI1, PFAS, PFKFB2, PFKFB3, PGAM1, PGAM4, PHC2, PHETA1, PHF14, PHF3, PHLDB1,
PHLPP2, PIGB, PIK3C2B, PIMREG, PIN1, PIP5K1B, PIP5K1C, PITPNM1, PKD1, PKD2, PKLR, PKP2, PKP3, PKP4, PLCG2, PLCL1, PLEC, PLEK, PLEKHA3, PLEKHA5, PLEKHA6, PLEKHF2, PLEKHG1, PLEKHG2, PLEKHG3,
PLIN1, PLIN5, PLK1, PLPP6, PLPP7, PLXNB1, PML, POLR1E, POLR3C, POU2F1, POU2F3, POU3F2, POU5F1, PPHLN1, PPIP5K1, PPIP5K2, PPL, PPM1H, PPP1R10, PPP1R12A, PPP1R12B, PPP1R12C, PPP1R13B, PPP1R16B, PPP1R3A,
PPP2R5D, PRDM2, PRDX5, PREX1, PRICKLE2, PRICKLE3, PRKAG2, PRKAR2A, PRKAR2B, PRKD1, PRKD2, PRKD3, PRKDC, PROM2, PRP4K, PRPF38B, PRR33, PRR5, PTGER4, PTPDC1, PTPN12, PTPN13, PXN, PYGB, PYGL,
PYGM, PYGO2, RAB11FIP5, RAB5A, RAD54L, RALA, RALGPS2, RAP1GAP, RAP1GAP2, RAPGEF1, RAPGEF2, RAPGEF6, RAPH1, RASAL2, RASAL3, RASGRF1, RASGRP2, RASIP1, RASSF1, RASSF8, RBM15, RBM15B, RBM34, RBM8A, RBSN,
REM1, REM2, RFXAP, RGCC, RGL2, RGL3, RGS10, RGS18, RHBDF1, RHBDF2, RIF1, RIPK1, RIPK3, RIPOR2, RNF111, RNF157, RNF19A, RNF217, RNF222, RNF31, RPL15, RPL34, RPS6, RPTOR, RRAD,
RREB1, RSBN1, RSF1, RUBCN, RUNDC3A, RXRA, SACK1B, SACK1E, SACK1G, SACK1H, SALL3, SAMSN1, SAPCD2, SASH1, SBSPON, SCAF1, SCAF11, SCAF4, SCAPER, SCARF1, SCLT1, SCRIB, SCYL2, SEC23A, SECISBP2L,
SELENON, SEPTIN1, SETD1A, SETD2, SETD5, SETX, SGO1, SGO2, SGPP1, SH2D3C, SH3PXD2A, SH3RF1, SH3RF3, SHKBP1, SHROOM3, SHTN1, SIK1, SIPA1, SIPA1L1, SLA2, SLC14A2, SLC27A3, SLC43A2, SLC66A2, SLC6A15,
SLC8B1, SLC9A3, SLF2, SLIRP, SLITRK4, SLX9, SMARCB1, SMCHD1, SON, SOX9, SP100, SPAG1, SPAST, SPECC1L, SPEG, SPICE1, SPIN1, SPN, SPTBN1, SQSTM1, SRBD1, SRC, SRCAP, SRCIN1, SRI,
SRRM1, SRRM2, SRSF10, SRSF12, SRSF2, SSH3, STAR, STIM1, STIM2, STK11, STK11IP, STK24, STK32C, STRADA, STX18, STXBP5L, SUCO, SUPT6H, SYN1, SYN2, SYN3, SYNE1, SYNE2, SYNPO, SYNPO2,
SYTL1, TAF15, TBC1D30, TBC1D5, TBX15, TBXA2R, TCF20, TENT2, TERF2IP, TESK2, TEX2, TFE3, TFEB, TGFB1I1, TH, THEMIS2, TIAM2, TICAM2, TJP1, TKFC, TMEM217, TMEM94, TNFRSF11A, TNNI3, TNS1,
TOR4A, TP53, TP53BP1, TP53BP2, TP53RK, TPR, TRA2A, TRA2B, TRAF2, TRAK1, TRIM22, TRIM32, TRIM7, TRIT1, TRPS1, TRPV4, TSPYL2, TTC39B, TTN, TUSC2, TWIST1, TXNRD3, UBE2J1, UBE2O, UBR1,
UBR5, UNC45A, USP13, USP6NL, UVRAG, VASP, VEPH1, VTN, WASF2, WDFY3, WDR13, WDR26, WDR4, WDR43, WDR62, WDR81, WNK1, WNK2, WNK4, WWC3, XAF1, XIRP2, YJU2B, YWHAB, YWHAG,
YWHAZ, YY1, YY2, ZBTB44, ZC3H11A, ZC3H11B, ZC3HAV1, ZCCHC17, ZFC3H1, ZFP36L1, ZFP42, ZFP91, ZHX3, ZMYM4, ZNF212, ZNF318, ZNF337, ZNF518A, ZNF561, ZNF562, ZNF609, ZNF687, ZNF692, ZNF787
